GO term: androgen metabolic process
Species: Gallus gallus
Database: Gene Ontology annotations
Description: The chemical reactions and pathways involving androgens, C19 steroid hormones that can stimulate the development of male sexual characteristics.
Identifier: GO:0008209
Synonyms: androgen metabolism
Parent terms: is a steroid metabolic process; is a hormone metabolic process
Child terms with annotated genes: androgen biosynthetic process (6); androgen catabolic process (2)
Aspect: biological process
Evidence codes: IBA biological aspect of ancestor; IEA electronic annotation

Genes annotated directly (1):
- HSD17B10 (hydroxysteroid (17-beta) dehydrogenase 10): involved in, IBA

Genes annotated directly: involved in, IEA (5):
HSD17B7 SRD5A2 CHST10 HSD17B2 LOC121106449

Further genes annotated to more specific terms (6):
CYP17A1, MED1, HSD17B3, HSD17B12, CYP19A1, SPP1
